Organism: Xenopus tropicalis
Source: Gene Ontology annotations
Aspect: cellular component
Evidence codes: IBA biological aspect of ancestor; IEA electronic annotation

Genes annotated directly (3):
- imp3 (IMP3, U3 small nucleolar ribonucleoprotein): part of, IBA
- imp4 (IMP4, U3 small nucleolar ribonucleoprotein): part of, IEA; IBA
- mphosph10 (M-phase phosphoprotein 10 (U3 small nucleolar ribonucleoprotein)): part of, IEA; IBA

GO term: Mpp10 complex
A protein complex that forms a subcomplex of the 90S preribosome. In S. cerevisiae, it is composed of Mpp10p, Imp3p and Imp4p.
Identifier: GO:0034457
Parent terms: is a nuclear protein-containing complex; part of nucleolus; part of 90S preribosome
